MYH3 (Homo sapiens): relations recorded in curated interaction databases

MYH3 interacts with ABTB2 (BioGRID) [PMID 33961781]; ACTN2 (BioGRID) [PMID 26344197]; AGRN (BioGRID) [PMID 29872149]; AKAP17A (BioGRID) [PMID 33961781]; ANLN (BioGRID) [PMID 31586073]; APPL1 (IntAct/BioGRID) [PMID 23414517]; AQP1 (BioGRID) [PMID 23029347]; ASAH2 (BioGRID) [PMID 33961781]; C5orf24 (BioGRID) [PMID 33961781]; CDCA8 (IntAct/BioGRID) [PMID 26186194, 28514442, 33961781]; CDK3 (BioGRID) [PMID 36736316]; CFTR (IntAct/BioGRID) [PMID 26618866]; CLIP4 (IntAct/BioGRID) [PMID 23414517]; CUL1 (IntAct/BioGRID) [PMID 21145461]; DYSF (IntAct/BioGRID) [PMID 23414517]; HIF1A (IntAct/BioGRID) [PMID 28514442, 33961781]; HSPB8 (IntAct/BioGRID) [PMID 32707033]; ICAM1 (BioGRID) [PMID 23463506]; IGSF8 (BioGRID) [PMID 23463506]; KRT40 (BioGRID) [PMID 33961781]; LAMTOR5 (IntAct/BioGRID) [PMID 23414517]; LATS1 (BioGRID) [PMID 33961781]; MKI67 (IntAct/BioGRID) [PMID 26949251]; MYH4 (BioGRID) [PMID 33961781]; MYH6 (BioGRID) [PMID 33961781].
MYH3 interacts with OPTN (IntAct/BioGRID) [PMID 23414517]; PLEKHA4 (BioGRID) [PMID 31091453]; PPP1R7 (IntAct/BioGRID) [PMID 23414517]; PRKAG2 (IntAct/BioGRID) [PMID 32707033]; PRKD3 (IntAct/BioGRID) [PMID 23414517]; RNASEL (BIND) [PMID 15908960]; RNF123 (BioGRID) [PMID 29676528]; SIX1 (IntAct/BioGRID) [PMID 26186194, 28514442, 33961781]; SNAPIN (IntAct/BioGRID) [PMID 23414517]; STK3 (BioGRID) [PMID 36736316]; STK4 (BioGRID) [PMID 36736316]; TAF6L (BioGRID) [PMID 33961781]; TLE3 (IntAct/BioGRID) [PMID 28514442, 33961781]; TMEM260 (IntAct/BioGRID) [PMID 26186194, 28514442, 33961781]; TNNI1 (BioGRID) [PMID 26344197]; TPM2 (BioGRID) [PMID 26344197]; TULP3 (IntAct/BioGRID) [PMID 23414517]; YWHAZ (IntAct) [PMID 20618440]; ZNRF2 (BioGRID) [PMID 33961781].